# generalized epilepsy with febrile seizures plus

Organism: Rattus norvegicus
Source: Alliance of Genome Resources disease annotations
Evidence codes: IEA electronic annotation

An generalized epilepsy that is characterized by febrile seizures often with accessory afebrile generalized tonic-clonic seizures with childhood onset.

Associated genes (14):
- Scn4a (sodium voltage-gated channel alpha subunit 4): implicated via orthology, IEA based on para (Dme)
- Scn11a (sodium voltage-gated channel alpha subunit 11): implicated via orthology, IEA based on para (Dme)
- Scn3a (sodium voltage-gated channel alpha subunit 3): implicated via orthology, IEA based on para (Dme)
- Gabrg2 (gamma-aminobutyric acid type A receptor subunit gamma 2): implicated via orthology, IEA based on Gabrg2 (Mmu)
- Scn1b (sodium voltage-gated channel beta subunit 1): implicated via orthology, IEA based on Scn1b (Mmu)
- Scn2a (sodium voltage-gated channel alpha subunit 2): implicated via orthology, IEA based on para (Dme)
- Gabrd (gamma-aminobutyric acid type A receptor subunit delta): implicated via orthology, IEA based on GABRD (Hsa)
- Scn5a (sodium voltage-gated channel alpha subunit 5): implicated via orthology, IEA based on para (Dme)
- Scn1a (sodium voltage-gated channel alpha subunit 1): implicated via orthology, IEA based on SCN1A (Hsa), Scn1a (Mmu), para (Dme)
- Scn9a (sodium voltage-gated channel alpha subunit 9): implicated via orthology, IEA based on para (Dme)
- Slc32a1 (solute carrier family 32 member 1): implicated via orthology, IEA based on SLC32A1 (Hsa)
- Scn8a (sodium voltage-gated channel alpha subunit 8): implicated via orthology, IEA based on para (Dme)
- Scn10a (sodium voltage-gated channel alpha subunit 10): implicated via orthology, IEA based on para (Dme)
- Scn7a (sodium voltage-gated channel alpha subunit 7): implicated via orthology, IEA based on para (Dme)

Further genes annotated to more specific terms (2):
- Hcn1 (hyperpolarization-activated cyclic nucleotide-gated potassium channel 1)
- Stx1b (syntaxin 1B)

Identifier: DOID:0060170
Synonyms: GEFS+
Parent terms: is a Febrile Seizures; is a Idiopathic Generalized Epilepsy
Child terms with annotated genes: generalized epilepsy with febrile seizures plus 2 (10); generalized epilepsy with febrile seizures plus 10 (1); generalized epilepsy with febrile seizures plus 9 (1); generalized epilepsy with febrile seizures plus 1 (1)
